Organism: Sus scrofa
Source: Gene Ontology annotations
Aspect: biological process
Evidence codes: ISS sequence or structural similarity

Genes annotated directly (1):
- CDC20 (cell division cycle 20): involved in, ISS

GO term: metaphase/anaphase transition of meiosis I
The cell cycle process in which a cell progresses from metaphase to anaphase as part of meiosis I.
Identifier: GO:1990949
Synonyms: meiosis I metaphase/anaphase transition
Parent terms: is a metaphase/anaphase transition of meiotic cell cycle; is a meiosis I cell cycle process
